Set: anterior neural plate
Species: Danio rerio
Database: FishEnrichr library Phenotype GeneRIF Predicted zscore
Set type: genes predicted for the term from their co-expression with genes already linked to it

Genes (92):
- fezf2 (FEZ family zinc finger 2)
- esco2 (establishment of sister chromatid cohesion N-acetyltransferase 2)
- lfng (LFNG O-fucosylpeptide 3-beta-N-acetylglucosaminyltransferase)
- ryk (receptor like tyrosine kinase)
- arf1 (ARF GTPase 1)
- her1 (hairy-related 1)
- sae1 (SUMO1 activating enzyme subunit 1)
- dtl (denticleless E3 ubiquitin protein ligase adapter)
- smarcc1a (SWI/SNF related BAF chromatin remodeling complex subunit C1a)
- snai1a (snail family zinc finger 1a)
- fzd7a (frizzled class receptor 7a)
- uhrf1 (ubiquitin-like with PHD and ring finger domains 1)
- smad5 (SMAD family member 5)
- ctcf (CCCTC-binding factor (zinc finger protein))
- pes1 (pescadillo ribosomal biogenesis factor 1)
- cdt1 (chromatin licensing and DNA replication factor 1)
- lama1 (laminin subunit alpha 1)
- yap1 (Yes1 associated transcriptional regulator)
- ror2 (receptor tyrosine kinase-like orphan receptor 2)
- rax (retina and anterior neural fold homeobox)
- nucleolin (nucleolin multifunctional protein)
- chd7 (chromodomain helicase DNA binding protein 7)
- rarab (retinoic acid receptor, alpha b)
- ssrp1a (structure specific recognition protein 1a)
- cdh2 (cadherin 2, type 1, N-cadherin (neuronal))
- ttk (ttk protein kinase)
- wnt5b (wingless-type MMTV integration site family, member 5b)
- ybx1 (Y box binding protein 1)
- nog1 (noggin 1)
- sall4 (spalt-like transcription factor 4)
- smo (smoothened, frizzled class receptor)
- hes3 (hes family bHLH transcription factor 3)
- ddx39ab (DExD-box helicase 39Ab)
- sox11b (SRY-box transcription factor 11b)
- dag1 (dystroglycan 1)
- hdac1 (histone deacetylase 1)
- ncaph (non-SMC condensin I complex, subunit H)
- etv4 (ETS variant transcription factor 4)
- cdc6 (cell division cycle 6 homolog (S. cerevisiae))
- rad21a (RAD21 cohesin complex component a)
- hes6 (hes family bHLH transcription factor 6)
- gpc4 (glypican 4)
- axin1 (axin 1)
- fbl (fibrillarin rRNA 2'-O-methyltransferase)
- jam3b (junctional adhesion molecule 3b)
- ctbp1 (C-terminal binding protein 1)
- ddx46 (DEAD-box helicase 46)
- hcfc1a (host cell factor C1a)
- dvl2 (dishevelled segment polarity protein 2)
- igf2bp1 (insulin like growth factor 2 mRNA binding protein 1)
- ctnnb2 (catenin, beta 2)
- rbmx (RNA binding motif protein X-linked)
- cyp26a1 (cytochrome P450 family 26 subfamily A member 1)
- pard6gb (par-6 family cell polarity regulator gamma b)
- pnn (pinin, desmosome associated protein)
- fzd7b (frizzled class receptor 7b)
- gspt1l (G1 to S phase transition 1, like)
- sfrp1a (secreted frizzled-related protein 1a)
- racgap1 (Rac GTPase activating protein 1)
- dld (deltaD)
- panx1a (pannexin 1a)
- ephb4b (eph receptor B4b)
- six3b (SIX homeobox 3b)
- ajuba (ajuba LIM protein)
- apela (apelin receptor early endogenous ligand)
- bms1 (BMS1 ribosome biogenesis factor)
- fgfr1a (fibroblast growth factor receptor 1a)
- ncapd2 (non-SMC condensin I complex, subunit D2)
- znf503 (zinc finger protein 503)
- akt2 (AKT serine/threonine kinase 2)
- amotl2a (angiomotin like 2a)
- elavl1a (ELAV like RNA binding protein 1a)
- smarca4a (SWI/SNF related BAF chromatin remodeling complex subunit ATPase 4a)
- selenoh (selenoprotein H)
- tfap2a (transcription factor AP-2 alpha)
- cdc25b (cell division cycle 25B)
- fgf3 (fibroblast growth factor 3)
- efnb2b (ephrin B2b)
- gar1 (GAR1 ribonucleoprotein)
- snu13b (SNU13 homolog, small nuclear ribonucleoprotein b (U4/U6.U5))
- ewsr1a (EWS RNA binding protein 1a)
- nusap1 (nucleolar and spindle associated protein 1)
- actl6a (actin like 6A)
- cers2b (ceramide synthase 2b)
- metap2b (methionyl aminopeptidase 2b)
- alcamb (activated leukocyte cell adhesion molecule b)
- vangl2 (VANGL planar cell polarity protein 2)
- hells (helicase, lymphoid specific)
- rbpja (recombination signal binding protein for immunoglobulin kappa J region a)
- foxi1 (forkhead box i1)
- ctnna1 (catenin alpha 1)
- lamb1a (laminin subunit beta 1a)
